# LINC00424

Organism: Homo sapiens
Source: Enrichr library lncHUB lncRNA Co-Expression
Set type: genes whose expression correlates most with the named gene across public RNA-seq samples
Resource: https://amp.pharm.mssm.edu/lnchub/

Genes (100):
SLC12A8, FAM153B, DOCK11, SERTM1, SULT1A4, CRLS1, TBC1D2B, RAB40A, INMT-MINDY4, PLLP, FGF9, C13orf46, EFEMP1, ADAMTS3, CDON, KCTD8, LRRN4, SLC39A8, EXOC1L, CRB2, PTGIS, ITLN2, PLB1, OLFML1, CD300LD,
MSLN, PLAAT5, SULT1A3, KCTD4, GALNT9, SMTNL2, ANXA8, MEDAG, SLC7A4, CCL7, BCO2, C1S, S100A10, CD200, ITLN1, METTL25, FGF7, NMU, CPA4, ANXA8L1, SULF1, MMP24, UPK3B, DISP1, PGM1,
IL18, SPOCK2, RSPO1, C3, BNC1, GLIS2, CALB2, SEMA3C, TLCD2, ZFPM2, MYRF, ALDH1A2, PRG4, HAS1, ANXA3, CFB, SLC28A3, PTPRQ, C1R, ARHGAP44, RAB7B, INMT, BDKRB1, PROCR, CCDC80,
ST7L, TMEM151A, RAB40AL, TM4SF1, LRRC1, PDIA2, C1RL, WNT2B, FBXO2, BICDL1, CLDN15, EFNA5, VSIR, ADGRD1, GFPT2, MINDY4, KCNT2, HEG1, GAS1, REC8, TPR, NRG4, RAET1G, OLIG3, HSD3B1
